Organism: Homo sapiens
Source: Harmonizome dataset Klijn et al., Nat. Biotechnol., 2015 Cell Line Gene Expression Profiles
Set type: cell line
Association: gene-cell line associations by differential expression of gene across cell lines
Measurement: gene expression by RNA-seq

High expression (1640):
MAPKBP1, RORA, STARD9, USP38, INPP5J, CORO6, IDUA, WHRN, H2AC11, CELF6, ELF2, COL4A3, CATSPERG, OTUD5, ZNF79, IQCH-AS1, IQSEC1, COQ10A, TPI1P2, TSSK3, WDR33, PLEKHA8, CYTOR, CDK9, CPEB4,
MIR4435-2HG, STAT4, LOC100506473, LOC728730, PABPC3, ST6GAL1, LAMB2P1, UBE2Q2P1, CARF, TMEM198B, ZNF227, PPP1R3E, PDE3B, DALRD3, PRKD3, SUPT7L, HESX1, WDR6, H1-4, STX17, VPS39, SCAND2P, CCNL1, RALGPS2, MB21D2,
GOLGA6L5P, AHSA2P, C6orf120, LOC283788, ZBTB21, SRP14-DT, ZNF226, LOC100293044, RBBP6, CDS2, LINC01588, EIF5, INSR, CHD2, VN1R1, ZNRF2P1, DMXL2, TUT4, ZKSCAN8P1, USP16, SCOC-AS1, KMT2E, C2orf92, NKIRAS1, FAM227B,
HYCC2, ZNF554, LOC401320, IL23A, NICN1, H1-10-AS1, LOC644656, POU6F1, EIF3J-DT, ASB16, EML3, ZBTB26, TMEM184B, LRRC39, LINC01144, GOLGA1, LRRC69, ZNF557, MARCHF8, ZNF266, DPY19L1P1, STPG3-AS1, DNAJC27, LOC100507501, STIM1,
ANKRA2, LTBP1, NHLRC4, TOR3A, TKFC, LOC286367, SLC16A8, MAP2K5, PHF21A, LOC653160, HOMER3, RNF19A, STPG3, ZNF513, LINC00933, FOXN3, ZNF35, H1-10, PHF7, LRSAM1, CCNDBP1, ZKSCAN8, NXF1, PAQR6, PPP1R2,
CASP8, DENND1A, DCST2, ZNF155, UNC50, NMRK1, PUM2, YPEL1, YJEFN3, GOLGA2P5, SLC4A5, GABPB1-IT1, GDF9, H2BC7, IREB2, ASXL2, DNAH7, VWA7, VPS37B, VMAC, LINC01004, PATL2, GATM, ASB16-AS1, IL6R,
LY6G5B, LIMD1, TTC21A, LOC100129924, NR1D1, DICER1-AS1, NOTCH2NLA, TNRC6A, LOC100131564, FAM229A, LINC01126, KPNA5, KLHL3, TIMM29, H2BC20P, RNF157, SH2B1, EID1, PKD1L1, LIMD1-AS1, LOC145783, FNIP2, MST1P2, UVSSA, UBE2G2,
PRR5, COX20, NUP210, TRAM2-AS1, SEC16B, ZNF200, AEN, SNHG20, ZNF763, ZNF136, PJVK, FBXW2, ATP6V1G1, GABPB1-AS1, SFT2D3, GUSBP11, CBX7, TRIM52, SELPLG, ZNF317, PPP1R10, PBXIP1, ZSCAN29, LINC00997, PRSS27,
LRRK1, MKRN1, ZNF407-AS1, RNF4, PDIK1L, SPRING1, DBP, EFCAB13, SCAPER, ZNF562, TAFAZZIN, TRPM7, LOC100134091, SNX30, SLC71A1, GTF2F1, DNHD1, SERINC4, NDUFA6-DT, USP30, ANKDD1A, MIR600HG, H2AC13, ZNF561, FRG1BP,
ADO, STRN, ZNF510, CBX3P2, IFT80, DPY19L2P3, YBEY, TMEM184C, GMDS-DT, LASP1NB, ZNF709, USP19, TTC14, STRBP, DPP8, ZBTB37, WDR19, ARL6IP5, NUDT16, ZNF233, RNF157-AS1, H2BC18, VAMP7, GLE1, LOC400927,
ZNRF2P2, COL4A4, LNP1, MAN2A1, THEMIS2, RNMT, RHEBL1, UCN, ABCA1, YPEL3, FEM1A, DORIP1, NGRN, ZNF700, SWT1, H3C10, MTCP1, PRCC, CYTH1, MAN2C1, C22orf46P, POGLUT1, OSBPL6, PLA2G4B, MIR4712,
PEX26, SIN3A, HNRNPU, LOC100507217, ZNF564, FBXW8, CYP2D6, GMPR2, FAM220A, ECPAS, SNX18, ARR3, MYL5, LPIN1, ANO8, RPLP1, TMEM259, ALKBH7, ZFC3H1, LOC100130705, FAM169A, ZNF791, FAM117A, PAOX, LINC00339,
LOC653739, SCART1, BSDC1, H2BC15, MEF2D, PSMD6-AS2, CCSAP, ZNF555, H1-2, SEPSECS, TRIM41, CFL1P1, ARPC5L, RAPGEF2, PARP16, PNRC1, EIF2AK3, MPI, OGA, TIGD4, PIK3IP1, TRAPPC14, NEB, BIRC6, TMEM140,
EIF2B4, CFLAR, ZNF223, AKAP13, SOS2, RSPH4A, ZNF844, PIGB, MST1, ATXN1, MATN1, PPP1R26-AS1, SHFL, SCARNA15, ZNF846, DCAF8, PLA2G15, SPG11, RGL4, PYGO2, ERLEC1, MAP3K5, SYNGR3, ATP11B, CAND2,
MGAT2, TM2D3, EIF3G, ACVR1C, GLCCI1, SNHG33, ZNF134, KHNYN, FOCAD, POLR2D, DNAJB14, CDK3, LOC646762, CUL9, TERF2IP, SLC49A3, RAD50, THAP5, LOC100293704, IFNAR1, SRPK2, LOC100506472, JOSD1, TMEM161B, TUG1,
GCC1, ZNF776, CATSPERD, HSF4, ZGLP1, ATXN7, LINC00265, PRORSD1P, TEC, RAB11FIP2, ZSWIM8-AS1, PDCD4, KMT2E-AS1, ANKRD36, SON, MAPDA, ZNF493, BFSP2, LMLN, RRAGD, SP2, NIPSNAP3B, SLC4A9, DNAAF1, SH3KBP1,
KCND1, BTN3A2, DZANK1, SNORA70, RNF38, NARF, SLC35A2, TP53INP1, OIP5-AS1, SCARNA16, MARCKS, JMJD1C, ZBTB6, PAXBP1-AS1, PCF11, BRAF, INVS, TMCC3, KYAT1, GOLM2, FOXN3-AS1, PAK1, ITIH4, EZH1, H2AC15,
LOC339666, LOC283693, GUSB, CYP2R1, DNASE1L1, BLOC1S6, ST3GAL5, TMEM94, LINC-PINT, NBPF15, ATE1, EIF2AK4, PIM2, TMPRSS9, RDH14, FBXL8, RAD51-AS1, RENBP, DUSP5, ZNF441, CIRBP, USP21, PRX, PDE6B, E2F6,
SLC26A1, MIR570HG, MYCL, LAP3, PRKCSH, C2, WEE2-AS1, LGMN, PGAM2, RNF34, BTAF1, SPTBN5, ATRAID, SEL1L, MIR4658, LOC100630918, FNIP1, BCL9, C4B_2, BMP6, ZNF211, SRRM2-AS1, TTBK2, ORAI3, LOC100506499,
PPIEL, TMEM232, NIT1, RAG1, MRPL10, C4B, NCSTN, ST7-OT4, CNTLN, PSAP, REEP1, CCDC163, ADORA2A, CHML, RTF1, RNASEH1, ZNF329, BBIP1, P2RY11, JMJD7-PLA2G4B, BCL2L11, CREBRF, ZNF224, SLC25A34, C4A,
ANKRD24, CAMKK2, GRN, B2M, RASA4, VPS26C, ODAD1, DGKE, ZSWIM8, TOB2P1, MFAP1, CNNM2, LINC01061, LOC100131373, SURF1, RAPSN, SNHG21, TSSK4, PRKAR2A-AS1, BTN3A1, APBB3, THUMPD3, ABCA7, CYP2D7, LOC391322,
POLR3GL, BTN2A2, RASA4B, ANGPTL6, MCM3AP, TTC32, SENP5, JAKMIP3, PDCD7, TXLNA, BHLHE41, SGSH, IFNAR2, OAS1, RNF31, CEP350, MMP19, ANKRD12, CRY2, UPB1, SKOR1, ZNF45, SLC25A25, H2AC12, ST6GALNAC4,
LINC00963, IRF5, WFIKKN1, TYK2, CCDC39, BMF, GALK2, SPSB3, RAF1, ULK3, APH1B, INPP4A, DERL1, RBM6, AGER, CABLES1, LOC100129104, ATOSA, LRRC57, MIR4680, SELENOH, OSBPL7, APBA1, JAK3, SYT11,
RPAP1, PLEKHA3, DUSP28, ZNF573, GIGYF2, ACTR1B, AP1AR, GTPBP2, TCEANC2, CSTF2T, SETD7, ZNF652, CMC4, DNAJC4, CNDP2, CFAP410, GNB5, ALDOC, SAXO4, TSC1, ANKRD36B, POU2F2, CASD1, ACBD4, DYNLT2,
HBP1, ZNF497, FLJ38717, LOC100288842, CYLD, SLC4A1AP, PPP1R2B, LOC100288846, COLEC11, GLB1, ATP8B5P, CAMK1D, ZSCAN32, CIMAP1B, SLC35E3, KHDC4, LOC100289230, SLC41A1, RHBDL1, RETREG2, TRIM66, PHTF1, S100PBP, NPHP3-AS1, H2BC4,
TRAPPC12, SLC10A7, LOC100335030, ASIC3, PLEKHO2, ZNF621, DUSP22, RNF20, SRSF11, ZNF544, LINC00663, NKTR, OAS2, LOC100130746, PPFIA4, INO80B-WBP1, INO80D, TARBP1, TRIM69, FAABTP, TAF7, VPS35L, WHAMM, LOC100506551, MARCHF1,
TMOD4, MKNK2, ZNF518A, FBXO38, ATP2A1, KLF11, SLC15A4, TEX22, DNAAF2, FAM227A, HDAC7, HMGA1P4, PTPN4, ASB7, WASH3P, MUSTN1, LOC100506379, HNRNPLL, ATP6V0A1, TXNDC5, ARFGEF2, SLC24A1, TIGD7, GJA9, RCCD1,
MGAT1, LUC7L3, SNORD59B, ARHGAP30, MAPK6, DNAAF4-CCPG1, DNASE2, NKPD1, SDC1, TARS3, SLC25A40, FNBP4, OFD1, NR1D2, PRDM2, CCDC28A, MIR4453HG, C2orf68, DHPS, CCPG1, RUBCN, ZNF433, GRIN3B, STBD1, ATP6V1C2,
RFX5, ELK3, CRYZL1, ERICH1, LOC100506518, BCKDHA, FAM174A, NT5C1B-RDH14, ZFP1, ZNF235, LRRC28, INO80B, ENTPD1, SLC30A6, LOC653712, HERPUD1, TSTD2, DENND4B, CYBC1, DDX17, SNORD73A, RPL4, DNAJB9, MAN2A2, STK16,
PGK1, LDLRAP1, RASGRP3, RNF185, ATP13A1, RAB36, ADPGK, ENTPD1-AS1, ADAM22, ITFG1, EIF3L, RAB33B, CEP85L, MBD1, XPC, TSPAN3, C9orf43, MAP2K7, LOC100147773, FAM47E-STBD1, NDST2, HEATR5B, MSL1, PHF1, PBX2,
BLOC1S5-TXNDC5, GANC, MICB, UBL7, AP3D1, SNX29, KLHL28, XAB2, SLC30A4, PLEKHM3, SEC14L1P1, KANK1, HMGN3, PEX39, RNF13, CYREN, LINC01347, TMEM44-AS1, ZNF121, SAXO6, ITGB1BP2, H4C8, MYO9A, RASSF5, FAM149B1,
GOLPH3, METTL25B, TTN, EIF4A2, VEGFB, SEC31B, PSPN, ZNF773, DIPK1A, CCDC88C, EID2B, WBP1, FHIT, MRPL45P2, SIAH2, GALM, SERP1, ICAM3, NAIF1, GOLGB1, PLEKHM1P1, LOC100132272, HIVEP1, SELENOS, PJA2,
DCAF11, GON4L, ZAN, SEC24B-AS1, MIR600, MYLK3, TANC1, FEM1B, ESR2, DNAJB13, ADPGK-AS1, FUT2BP, AMZ2P1, SLU7, LOC100288798, TEN1-CDK3, ADORA2A-AS1, SNX1, HYKK, ZNF276, PPAN-P2RY11, PFN4, CHIC1, ALKBH4, MYH7B,
ZNF263, PDCL3P4, ATXN2L, ZBTB43, ACRBP, MTR, ZNF182, CCDC78, LINC00847, NUCB1, SNORD18C, LINC00938, ATP8B2, PAIP2, ATP5IF1, ST7-AS1, MAN2B1, TXK, FBXO33, CEP68, PDCD4-AS1, EPM2AIP1, LOC100379224, PABPC1L, HAPSTR1,
BNIP2, GATD3, CCR10, LOC100653247, ZNF222, PIGP, CHST12, ITSN2, ZFYVE28, DTX3, PIP4P1, CIART, AMT, NEIL1, ZNF653, IRF9, ZNF181, GARIN1A, MX1, MAP2K1, ARID5A, GSTM2, UBR1, TENT5C, NR6A1,
ZSCAN9, DPM2, GNPDA2, P2RX4, H2BC6, RTBDN, STARD4-AS1, ORMDL1, ZBTB38, TIGD3, AVL9, MTMR14, CLGN, CNNM3, CA11, CD2BP2, WDR31, LRCH3, MOAP1, NCBP2AS2, C15orf61, HMGN4, STX17-AS1, CCDC154, AKAP8L,
MZF1, SIRT3, SEC11A, TSPOAP1-AS1, NLRP1, ICA1L, ANKZF1, SLC25A25-AS1, PRR14L, LOC728752, ZNF529, LOC100287049, BECN1, PCSK4, COL11A2, ZNF689, H2BC13, CLDND1, ACP4, EML2-AS1, LOC100132356, TMEM268, GAB1, NPEPPS, DNAH1,
BCL2, LOC100270804, MALAT1, GNG7, TTLL3, VOPP1, KDM4D, ADM5, ZNRF2, LOC100507599, PDK2, STAT2, ZNF485, GAB3, C9orf72, LYSMD4, RAMAC, C1orf220, KDM4B, HCFC1, TSTD1, KIAA1958, ZNF81, ZNF442, WDR83,
THUMPD2, ZNF812P, NDUFC1, ZNF225, PIP5KL1, HEXD, LOC100506922, BAK1, ZER1, BLTP1, CSNK1G1, MCM3AP-AS1, ERP29, S1PR2, UBE2L6, ZNF875, A1BG, CUL7, TMEM128, PLXNC1, APPBP2, MXI1, SMIM45, SNIP1, TBC1D17,
RRAGB, CCNL2, EML6, TPR, USP30-AS1, LINC01140, CEL, MIR4687, KLHL24, ZNF551, ZNF800, P4HTM, PRDM1, NAGLU, INTS6L, SAMD9L, C15orf40, RINL, EIF4B, HLCS, APBA3, B4GALT3, DEDD, TZMP1, SAMD12,
LOC646719, TBC1D3, SH3GLB2, CYP2U1, PLEKHG4, UAP1L1, RABGAP1L, HMG20A, LDAH, CEP83-DT, ZBTB7B, AP3S2, ABHD15, NBAS, TOB1-AS1, ANKRD34A, ZFAND4, KCNN3, ZNF780B, CALCOCO1, EIF2AK2, PEX12, CFLAR-AS1, UBXN6, FAM32A,
MAP2, FAM193A, PHACTR1, LOC100131691, EOLA1-DT, BRD10, CLK2, TMEM38B, PDIA3P1, LINC00921, SPATA32, ARHGAP45, DENND2C, VPS41, LOC100288778, SNORA4, RETREG3, HEXA, IRF3, TRAF3IP3, TRIM72, ZNF189, TEF, XYLT2, DHX58,
SYVN1, HSDL1, BMP8A, SNX4, ZNF30, ORAI2, LOC100630923, WBP1L, FCER1G, IRF7, FAM219B, ATG13, H6PD, NUDCD3, CCDC17, TRIM45, APH1A, OST4, PALM2AKAP2, MIAT, LOC389765, ARHGEF25, GPBP1, IFIH1, AGBL3,
VPS8, RPS27, OCEL1, NRAS, WBP2, NSMCE4A, EEF2, SEC14L1, NLRP9, SLC25A46, VPS9D1, TASOR, ERMARD, RAVER1, BRWD1, NOXRED1, BMP8B, LEAP2, TEX19, KLLN, OLMALINC, SLC17A5, EIF4E3, CNBD2, SLC2A11,
HERC5, TNFRSF14, H2BC21, FLJ32255, CPNE5, RPL36, TUSC2, MAP4K1, FBXW9, TBC1D15, THTPA, MAMDC4, KLHDC2, ZNF33B, CTAGE7P, LOC100130357, MRFAP1L1, PPFIA3, OGT, LINC02878, NCOA1, PRKRIP1, HSDL2-AS1, GAA, H2AC6,
ZNF302, SPOPL, SH2D2A, RBM5, STN1, INKA2, CCDC191, SENP2, CAMLG, XPA, MPND, PTAR1, GPATCH2L, SFSWAP, URB1-DT, MC1R, ZNF37BP, ZKSCAN2, GTF3C2, SPARCL1, PEX19, CLPTM1L, ZNF461, ZNF558, COX7A2L,
MIR4315-2, CELA2B, LINC01465, DPY19L2P2, PHC3, SETX, CARMIL2, SNHG32, SLC37A1, ZNF404, GAPDHS, CPEB2, PCYOX1L, XRN1, CARD14, SYTL3, CXXC1, CBLL1, H2AC7, ERCC3, HCLS1, PTPRG, DISC1, IMP3, NCR3LG1,
TMC3, DCAF17, DKFZP586I1420, SLC22A1, SNX14, CCDC117, RNF187, H3C4, SNORD45A, BCYRN1, TBC1D2B, TMEM209, SPATA20, MAPKAPK2, LMTK3, PURB, ZNF416, H2BC5, TPP1, HMCES, CDK14, MIR186, LINC00652, ATP6AP1, KRABD5,
STK10, TTC23L, SCRN1, DNAJC3-DT, CDV3, COA1, DMTF1, CNNM3-DT, TNFSF13B, ANKHD1, NSF, ITGB7, ASAH1, UBE2J1, PDIA6, STX16, TCAP, PIGM, TRMT10B, MTRF1L, RAPGEF1, SLC4A1, SH2D3C, IST1, WIPI1,
FBXL13, PPOX, TDRKH, KLF12, ZNF687, CCNT1, CBLN3, ST20-AS1, RAB37, NCOA3, EXOC4, SYNE1, RBM33, TTC17, LOC100289495, USP8, MCL1, ELMOD2, BTBD1, ZNF280D, UNC13B, ZNF213-AS1, VPS33A, SDR39U1, GDI1,
MIRLET7D, DGLUCY, OSER1-DT, NEK1, LOC100289561, WDR24, DPH2, PIGS, MEI1, RSAD1, YIPF1, SNORA5A, CCDC159, CHMP2A, BTG2, OTUD1, TTLL13, MPV17, LRP12, TSNAX-DISC1, ATP8B3, H2BC17, PPP1R26, NUP42, ZNF585A,
BICRAL, INHBE, UBE2B, DXO, ZNF546, PDZK1, SLC25A45, RTCA-AS1, CRBN, APOBEC2, TRAF6, ARRDC3-AS1, UPF3A, U2AF1L4, ANKHD1-EIF4EBP3, OS9, ERN1, DCAF6, POTEF, DYRK1A, MAP3K14-AS1, HINT2, CCDC34, SNORA5B, GPX4,
CD160, RECQL5, CRTC2, NRSN2-AS1, PARP6, RNFT1, ZSCAN2, SLC6A16, HAUS2, BCAS3, SLC35B4, SNORD18B, ZRANB2, CPSF6, BTN2A3P, PARP10, BRSK1, LOC100506282, REM2, SCRN2, IL10RB, ADAR, PPP3CC, CPEB3, GNA13,
BMAL1, ELOVL7, LENG8, ELL2, PLB1, GKAP1, HMGN3-AS1, KICS2, WDR48, IGFALS, ZNF625-ZNF20, AMACR, MINDY3, FMNL1, RAB2B, IFI30, PAN2, CLUHP3, PRR3, RAP1B, ZNF221, LOC100507250, HDAC9, DAZAP2, SNHG8,
ZNF391, RALGPS1, STKLD1, MLLT6, LDB1, CDKN2C, GNG3, ZNF814, LOC440434, ZNF24, RCN2, IGIP, TEP1, LOC401068, SSR4, ATF3, AMPD1, TBX6, PSTPIP1, ST3GAL1, MIA3, DNAJC9-AS1, XKR8, HLA-E, PABPC4,
BBS4, DNAJC18, GHDC, TET2, ARHGAP4, SCAI, LOC100652972, RALGAPA1, ANKRD19P, ITGAX, B3GAT3, ZNF197, MTERF2, TLNRD1, PLCG2, RMDN2, MIR5047, UBXN11, ZNF446, ATXN1L, LINC00174, SYF2, BTBD18, C1QTNF3-AMACR, ZNF766,
MIEF1, MTF1, ARGLU1, ARV1, PHF19, BOD1L1, NHLH1, SPDYE3, LOC440300, NLRC5, CCER2, LOC728743, R3HCC1L, EHBP1L1, MVB12A, PPP6C, ERVK13-1, A1BG-AS1, WDR97, COIL, HDAC5, LOC100287329, NANOS1, TREX1, PIK3C3,
SLTM, ZNF490, HSH2D, MIR4793, ARFGEF3, CRYGS, C1orf21, THAP11, JUND, EBLN3P, NR2C1, SNORD45B, CDAN1, FAM114A2, MIR210HG, METTL17, SNORD87, PABPN1, MBNL1, POTEKP, TADA1, ZNF708, MRPL53, ARHGEF2, SNORD5,
LOC100506538, PCGF5, SLC60A1, CNST, NCOA2, CNTD1, ZFP69, STAT1, GPR108, SENP7, MIR922, C3orf62, SCAMP1-AS1, MCF2L2, HEXA-AS1, RBM15B, ABHD1, FCSK, FYTTD1, IP6K1, KIF21B, EIF3H, MIR635, EIF1B-AS1, EFCAB12,
UNC5CL, EFL1, TESK2, FAM53C, WDR83OS, RAPGEF4, USP48, C20orf96, VPS33B, DNAJC14, HAGHL, C2orf42, GABARAPL2, HECTD4, LOC100507460, PI4K2B, TOR1A, PHF10, GSK3A, FAM193B, TADA2A, TOPORS, SNORA5C, SNAPC5, PMPCB,
FRMD6-AS1, GGA1, TK2, AANAT, SLC13A4, DARS1, H2BC11, STXBP2, GRIP1, ZNF527, ZNF417, H2AC20, USE1, BCL2L2-PABPN1, LOC399815, TSPAN7, SNORD52, SNORA21, ZBED5, UCK1, SLC35H1, GM2A, PDCD11, AGGF1, SNX13,
PMS2P2, PCED1A, SLC2A12, CHSY1, BMS1P4, ARID3B, SEPTIN1, RPS6KL1, H4C5, CCDC69, YY1AP1, FBXO36, IL10RB-DT, TMEM192, PRMT9, GSDMB, SNAP29, ELP1, ARID2, MAU2, RNF122, DUS4L, P4HA1, FBXW7, TKTL1,
DIS3L2, HECA, SUPT4H1, SNORD35B, TMEM8B, TTC16, TRANK1, THEM4, PRKD2, HCG27, ZNF439, DENND4A, USF2, ARRDC1-AS1, CCDC88A, ZNF275, ZNF596, SESN2, SPATS2, EBLN2, HSPA5, OTUD6B-AS1, PIKFYVE, RSRP1, LOC100132352,
SNX17, HDDC3, DENND11, SIRT6, RASA2, ATG2B, WDR27, EXOSC6, ARHGAP27P1, DERL3, ARL14EP, COLQ, KCNAB2, PTP4A3, CALML4, WDCP, COG5, ARPP19, TOX4, MYO15A, PCBD2, NARF-IT1, CHD7, SCPEP1, GPR160,
LOC643770, CCDC112, FBXO45, EIF3J, PLCD1, ALAD, SNORD76, TFB2M, MIR3064, ZNF655, TMEM86A, DNASE1L2, CHRD, BNIP3L, FBXO48, CACNB1, LOC100505716, KANK3, OAS3, SOAT2, UBAP2, LOC100289361, LINC00526, SECISBP2, FAM76A,
ERICH6, TRIM39, FOXO4, PDE7A, SMARCD1, ARSG, BBS9, RHOBTB2, ARIH2, TRAPPC10, GNPAT, TUBG2, APOL3, LOC143666, RNF170

Set: U266B1
disease: plasmacytoma; myeloma (Cell Line Ontology, CLO_0009458)
